Organism: Homo sapiens
Source: miEAA, miRTarBase mature

microRNAs (1):
hsa-miR-335-5p

microRNA set: PON3
